Organism: Homo sapiens
Source: ChEA3 tissue library, fibroblast
Content: genes co-expressed with the factor in samples of this tissue

Co-expressed genes (300):
PRND, POU5F2, AKAP5, RPP14, FAM221B, ADAM3A, AK7, MINAR2, GTPBP8, SPIRE2, TRMT10B, CTC-543D15.1, RHEX, GUSBP2, RP11-586D19.1, CCT6B, NDST3, ART4, RP11-302I18.1, PCMTD1, DZANK1, SNTG1, ZNF713, MYLK3, ZNF382,
CHFR, RP11-467I20.3, CAMK2A, FIMP1, GBP6, RP13-585F24.1, SCARF1, ZC3H15, DNAJC8P1, MCF2L2, ACCS, OPRM1, PLA2G7, ACOT11, TEKT3, KLRD1, AP000281.1, CEP44, CHCHD2P6, PDE6A, ZNF587, RAB6D, ITGAL, ZNF766, KLC3,
ZNF829, SFXN2, SLC60A1, RP11-169L17.3, PLEKHD1, SEC14L6, CROCCP3, RPL21P119, HINFP, FBXL12, FAM221A, SPACA6, STMND1, PCDHA4, GPR155, FLG2, RPL31P11, RPL13AP17, HBG1, CTCFL, CD84, DMBX1, HAMP, SPN, NOS1,
FRRS1L, GNG4, CAPS, KCNJ5, RP11-254G11.1, SCAND2P, CCDC27, RP11-597G23.1, KCNV1, CCDC122, TRIM73, MUC12, KCNB1, ATP10B, LINC03042, RP11-307A17.2, EYS, ASB18, EXD1, ADIPOQ, CIITA, ACKR2, KCNK3, THTPA, L2HGDH,
MPV17L, HTN1, NIBAN3, CFAP68, PDP2, ZNF891, RP11-44D5.1, TCF23, MYO1F, KCNG4, SPINK1, FBXO15, ZNF8, INTU, C2orf81, IKZF3, ZNF675, GNRHR2, CFAP69, CHRNB4, SACK1F, HLA-DQB1, RPS6KA5, C12orf60, ZNF562,
KLHL6, ZC3H12D, RP11-153M7.3, ZNF579, MDM4, ZNF280D, SPATA6L, MYO15A, HERC2P5, RSPH3, ZNF141, RP11-153I24.5, HERC2P8, RP5-1000K24.2, ANKLE1, AAMDC, CD37, INO80C, Z97634.3, C2orf76, RP9, CA5A, MOG, TLCD3B, SERPINA10,
CCDC125, TERB1, ZNF426, NRIP2, TAF8, ZNF674, CHST6, ASTN2, CYTH4, EFHB, CFAP92, REXO1L1P, ZNF471, SLFN12L, DNAAF1, ARID1B, IGSF6, PGM5P2, RPL10P3, ADCY2, ZNF850, CCDC88B, ITK, FCAR, YWHAQP5,
ANKS3, P4HA3, FAABTP, TSSC2, XPNPEP3, CLEC7A, SULT2A1, ARL17B, C5AR1, ZNF793, POU2AF1, PIGL, ZNF506, FAM228B, ZNF843, HELB, OPHN1, TPH2, ABHD18, PGAM5, CATSPERG, TNFAIP8, XRCC2, ZNF283, SMAD2,
MACROD2, C4BPB, GYG2P1, KIR3DX1, SLC35A3, ZNF844, PDCD6IPP2, IYD, SRRM4, ADGRG2, GP2, ABHD1, CTB-50L17.14, ERVW-1, SLC27A5, LRRC36, NOPCHAP1, GOSR1, FSIP2, HRH4, DNAH17, PIGR, CFAP97D1, LRIG2, XKR5,
NOS3, PRRG4, RNF125, UNC80, ZNF430, GIPR, PLEKHA3, TATDN3, ZNF383, PPP5D1P, PTGES3L, NLRP12, CTD-2521M24.4, GLIPR1L2, ZNF814, ZBTB25, ADGRE2, RP11-849H4.2, RAD51D, MTFMT, LRRC57, MAB21L3, WHAMMP3, RBM28, COX18,
CEACAM22P, TBC1D32, RP11-480I12.9, ZNF665, QTMAN, ATP1A4, METTL2B, RP11-367E12.4, AC156455.2, AC074019.2, INPP5B, P2RX5-TAX1BP3, CSNK2A1, ASPA, OLAH, SLC13A5, KCNMB1, REL, UEVLD, TSLIG3C, CDC20B, MORN3, NLRC3, OPRD1, DENND5B,
ZNF556, TMEM212, MRPL48, ZC3H11D, ACAP1, ADAMTSL3, ACACB, INAVA, RP11-646I6.3, HSPA4L, CYP4F3, CCL22, COL28A1, RP11-10O17.1, TMEM182, ZNF595, LAT2, FBXL20, GALR1, TM4SF19, ASB3, GABPB2, RASSF6, RO60, KCTD19

Transcription factor: ZNF765 (zinc finger protein 765)
